Organism: Homo sapiens
Source: singleCellBase
Tissue: Intestine

Markers, PMID 33406409 (9):
- ADAMDEC1 (ADAM like decysin 1)
- COL1A2 (collagen type I alpha 2 chain)
- COL28A1 (collagen type XXVIII alpha 1 chain)
- CTSC (cathepsin C)
- FABP5 (fatty acid binding protein 5)
- PDLIM3 (PDZ and LIM domain 3)
- TFPI2 (tissue factor pathway inhibitor 2)
- THY1 (Thy-1 cell surface antigen)
- VIM (vimentin)

Markers, PMID 33406409 (9):
- ADAMDEC1 (ADAM like decysin 1)
- FABP5 (fatty acid binding protein 5)
- WNT4 (Wnt family member 4)
- THY1 (Thy-1 cell surface antigen)
- LXN (latexin)
- COL6A5 (collagen type VI alpha 5 chain)
- CTSC (cathepsin C)
- VIM (vimentin)
- COL1A2 (collagen type I alpha 2 chain)

Markers, PMID 33406409 (9):
ADAMDEC1, CLEC2B, COL1A2, CTSC, FABP5, GPX3, IFIT3, THY1, VIM

Markers, PMID 33406409 (9):
- THY1 (Thy-1 cell surface antigen)
- COL1A2 (collagen type I alpha 2 chain)
- F3 (coagulation factor III, tissue factor)
- NPY (neuropeptide Y)
- SOX6 (SRY-box transcription factor 6)
- BMP2 (bone morphogenetic protein 2)
- VIM (vimentin)
- CXCL10 (C-X-C motif chemokine ligand 10)
- FRZB (frizzled related protein)

Markers, PMID 33406409 (9):
- SOX6 (SRY-box transcription factor 6)
- F3 (coagulation factor III, tissue factor)
- COL1A2 (collagen type I alpha 2 chain)
- MMP11 (matrix metallopeptidase 11)
- THY1 (Thy-1 cell surface antigen)
- BMP3 (bone morphogenetic protein 3)
- VIM (vimentin)
- FRZB (frizzled related protein)
- INSC (INSC spindle orientation adaptor protein)

Markers, PMID 33406409 (9):
- ALKAL2 (ALK and LTK ligand 2)
- COL1A2 (collagen type I alpha 2 chain)
- F3 (coagulation factor III, tissue factor)
- FRZB (frizzled related protein)
- POSTN (periostin)
- SOX6 (SRY-box transcription factor 6)
- THY1 (Thy-1 cell surface antigen)
- VIM (vimentin)
- WNT5B (Wnt family member 5B)

Markers, PMID 33406409 (8):
- ASPN (asporin)
- C7 (complement C7)
- COL1A2 (collagen type I alpha 2 chain)
- NR2F1 (nuclear receptor subfamily 2 group F member 1)
- OGN (osteoglycin)
- OSR2 (odd-skipped related transciption factor 2)
- THY1 (Thy-1 cell surface antigen)
- VIM (vimentin)

Markers, PMID 33406409 (9):
- ASPN (asporin)
- C7 (complement C7)
- COL1A2 (collagen type I alpha 2 chain)
- FBLN1 (fibulin 1)
- GDF10 (growth differentiation factor 10)
- GREM1 (gremlin 1, DAN family BMP antagonist)
- OGN (osteoglycin)
- THY1 (Thy-1 cell surface antigen)
- VIM (vimentin)

Markers, PMID 33406409 (9):
- ASPN (asporin)
- C7 (complement C7)
- COL1A2 (collagen type I alpha 2 chain)
- OGN (osteoglycin)
- RAMP1 (receptor activity modifying protein 1)
- SCN7A (sodium voltage-gated channel alpha subunit 7)
- SCUBE2 (signal peptide, CUB domain and EGF like domain containing 2)
- THY1 (Thy-1 cell surface antigen)
- VIM (vimentin)

Markers, PMID 33406409 (9):
OGN VIM EBF3 THY1 EBF2 ASPN PRRX1 C7 COL1A2

Markers, PMID 33406409 (9):
ASPN, C7, COL1A2, COL9A3, DLK1, HAND1, OGN, THY1, VIM

Markers, PMID 33406409 (9):
- CD24 (CD24 molecule)
- VIM (vimentin)
- CD74 (CD74 molecule)
- TNFSF11 (TNF superfamily member 11)
- CCL19 (C-C motif chemokine ligand 19)
- CXCL13 (C-X-C motif chemokine ligand 13)
- C3 (complement C3)
- THY1 (Thy-1 cell surface antigen)
- COL1A2 (collagen type I alpha 2 chain)

Markers, PMID 33406409 (9):
CD74, C3, THY1, OLFM3, VIM, COL1A2, CCL21, PTGDS, CCL19

Markers, PMID 33406409 (6):
CENPF, COL1A2, MKI67, THY1, TOP2A, VIM

Markers, PMID 33406409 (6):
THY1, GINS2, COL1A2, TYMS, PCLAF, VIM

Markers, PMID 33406409 (5):
COL1A2 HMGA2 MBP THY1 VIM

Cell type: Fibroblasts, Intestine
Subtypes: S1; S1 COL6A5+; S1 IFIT3; Proximal S2 1; Proximal S2 2; Distal S2; S3 progenitor; S3 Transitional; S3; S3 EBF+; S3 HAND1+; S4 CXL13+; S4 CCL21+; Fibroblast G2M phase; Fibroblast S-Phase; Fibroblast progenitor
Papers: Spatiotemporal analysis of Human intestinal development at single-cell resolution
